Organism: Mus musculus
Source: miEAA, miRWalk GO mature

microRNAs (4):
mmu-miR-124-3p, mmu-miR-21a-5p, mmu-miR-30e-5p, mmu-miR-425-5p

microRNA set: GO0034145 positive regulation of toll like receptor 4 signaling pathway
